Ochotona princeps: curated Gene Ontology annotations
Source: UniProt-GOA
Evidence codes: ISS sequence or structural similarity

NADH dehydrogenase (ubiquinone) activity (molecular function, GO:0008137)
- MT-ND4L (NADH-ubiquinone oxidoreductase chain 4L): enables, ISS

nitrite reductase activity (molecular function, GO:0098809)
- MB (Myoglobin): enables, ISS

oxygen carrier activity (molecular function, GO:0005344)
- MB: enables, ISS

peroxidase activity (molecular function, GO:0004601)
- MB: enables, ISS

cytoplasm (cellular component, GO:0005737)
- CRYAA (Alpha-crystallin A chain): located in, ISS

mitochondrial inner membrane (cellular component, GO:0005743)
- MT-ND4L: located in, ISS
- MT-CYB (Cytochrome b): located in, ISS

nucleus (cellular component, GO:0005634)
- CRYAA: located in, ISS

respiratory chain complex I (cellular component, GO:0045271)
- MT-ND4L: part of, ISS

sarcoplasm (cellular component, GO:0016528)
- MB: located in, ISS

removal of superoxide radicals (biological process, GO:0019430)
- MB: involved in, ISS
